# ZNF770 (zinc finger protein 770) (part 3 of 3)

Organism: Homo sapiens
Source: GTRD 20.06
Method: at least one ChIP-seq meta-cluster of the factor in the promoter, -1000 to +100 bp from the transcription start site

Bound genes, continued:
NTF4, NTHL1, NTM, NTN1, NTNG2, NTRK2, NUAK1, NUCB1, NUCB2, NUDT1, NUDT15, NUDT19, NUDT2, NUDT21, NUDT7, NUF2, NUGGC, NUMA1, NUMA1-AS1, NUMBL, NUP188, NUP205, NUP210L, NUP214, NUP37,
NUP43, NUP50, NUP54, NUP62, NUP85, NUS1, NUTF2, NUTM1, NVL, NXT1, NYAP1, NYNRIN, OAF, OARD1, OASL, OAT, OBSL1, OCEL1, ODAD1, ODAD3, ODAD4, ODF2, ODF4, ODR4, OGA,
OGDHL, OGFOD1, OGFR, OGFRL1, OGG1, OLA1, OLFML3, OLMALINC, OPA1, OPA3, OPTN, OR2W4P, ORAI2, ORAI3, ORC2, ORC5, ORC6, ORMDL2, ORMDL3, OS9, OSBP2, OSBPL10, OSBPL1A, OSBPL5, OSBPL7,
OSBPL9, OSER1, OSER1-DT, OSGIN1, OSMR, OSTC, OSTM1, OTOG, OTUB1, OTUD1, OTUD5, OTUD7B, OTULIN, OTULIN-DT, OXCT1, OXLD1, OXNAD1, OXR1, P2RX1, P2RX4, P2RX5, P2RX6, P3H2, P3H2-AS1, P3H3,
P4HA1, P4HA2, P4HTM, PA2G4, PAAF1, PABPC1, PABPC4, PABPN1, PACC1, PACS1, PACSIN2, PACSIN3, PAFAH1B1, PAFAH1B3, PAFAH2, PAIP1, PAIP2, PAK1, PAK1IP1, PALLD, PALM, PALM3, PALMD, PAM, PAMR1,
PANK3, PANK4, PAOX, PAPLN, PAPOLA, PAPSS1, PAPSS2, PAQR4, PARD3, PARD6A, PARD6B, PARD6G, PARD6G-AS1, PARK7, PARL, PARN, PARP1, PARP16, PARP2, PARP3, PARP6, PARP8, PARVG, PASK, PATJ,
PATL1-DT, PAWR, PAX2, PAX3, PAX6, PAX9, PAXBP1, PAXBP1-AS1, PAXIP1, PBK, PBLD, PBX1, PBX2, PC, PCBD1, PCBD2, PCBP1-AS1, PCBP4, PCCA, PCDH1, PCDH18, PCDH9, PCDHAC1, PCED1B, PCF11,
PCGF1, PCGF2, PCGF3-AS1, PCGF5, PCGF6, PCLAF, PCMTD1, PCNA, PCNT, PCNX1, PCNX2, PCNX3, PCOLCE, PCSK1, PCSK2, PCYOX1, PCYT1A, PDCD1, PDCD2L, PDCD5, PDCD6, PDCL, PDCL3P6, PDE2A, PDE4A,
PDE4C, PDE4D-AS1, PDE6D, PDE6G, PDE8A, PDGFB, PDGFRB, PDGFRL, PDHA1P1, PDHX, PDIA6, PDIK1L, PDK2, PDK3, PDK4, PDLIM1, PDLIM2, PDLIM3, PDLIM7, PDP2, PDPK1, PDS5A, PDSS2, PDXDC1, PDXK,
PDXP, PDZD2, PDZD7, PDZD9, PEAK1, PEAR1, PEBP1, PEF1, PEMT, PER1, PER2, PERP, PES1, PET117, PEX11B, PEX14, PEX16, PEX19, PEX39, PEX6, PFAS, PFDN1, PFDN5, PFKFB3, PFKM,
PFN4, PGAM1, PGAM1P5, PGAM5, PGAP1, PGAP2, PGD, PGM1, PGM3, PGPEP1, PGRMC1, PGRMC2, PGS1, PHACTR1, PHACTR4, PHAF1, PHAX, PHB2, PHC1, PHC2, PHF1, PHF10, PHF19, PHF20, PHF21A,
PHF5A, PHF7, PHF8, PHIP, PHKA1, PHKB, PHKG1, PHKG2, PHLDA1, PHLDA3, PHLDB1, PHLDB3, PHLPP1, PHLPP2, PHOSPHO1, PHPT1, PHRF1, PHTF1, PHYH, PHYHIP, PHYHIPL, PHYKPL, PI4KA, PI4KB, PIANP,
PIAS3, PIAS4, PICART1, PIDD1, PIERCE1, PIERCE2, PIEZO1, PIGB, PIGBOS1, PIGC, PIGH, PIGL, PIGO, PIGO-AS1, PIGQ, PIGV, PIH1D1, PIK3C2B, PIK3CB, PIK3CD, PIK3IP1, PIK3R1, PIK3R2, PIK3R4, PIM1,
PIM2, PIM3, PIN4, PINLYP, PIP4K2B, PIP4P2, PIP5K1B, PIP5K1C, PIR, PISD, PITHD1, PITPNA, PITPNB, PITPNC1, PITPNM1, PITPNM2, PITPNM3, PITRM1, PITX1, PITX2, PIWIL4, PJA1, PJA2, PJVK, PKD1L2,
PKD2L2, PKDCC, PKIA, PKIG, PKM, PKMYT1, PKN1, PKN3, PKNOX1, PKNOX2-DT, PKP3, PKP4-AS1, PLA2G15, PLA2G1B, PLA2G6, PLAGL2, PLAT, PLAUR, PLCD1, PLCE1, PLCE1-AS2, PLCG1, PLCL1, PLCXD1, PLCXD2,
PLD1, PLD3, PLEC, PLEKHA1, PLEKHA2, PLEKHA3, PLEKHA4, PLEKHA6, PLEKHA8P1, PLEKHF1, PLEKHG2, PLEKHG3, PLEKHG4, PLEKHG4B, PLEKHG5, PLEKHH1, PLEKHJ1, PLEKHM1, PLEKHN1, PLEKHO1, PLIN3, PLIN4, PLIN5, PLK1, PLK2,
PLK4, PLK5, PLLP, PLOD1, PLOD2, PLOD3, PLPP1, PLPP3, PLPP5, PLPP6, PLPP7, PLRG1, PLS1, PLSCR1, PLSCR4, PLTP, PLXDC1, PLXNA1, PLXNA2, PLXNA3, PLXNB1, PLXNB3, PLXND1, PMAIP1, PMEL,
PMF1, PMF1-BGLAP, PMM1, PMP22, PMPCB, PMS2P3, PMS2P4, PMVK, PNCK, PNISR, PNKP, PNMA2, PNN, PNPLA2, PNPLA6, PNPLA7, PNPLA8, PNRC1, PNRC2, POC5, POFUT2, POFUT3, POFUT4, POGLUT3, POLB,
POLD1, POLD2, POLE4, POLG, POLG-DT, POLG2, POLI, POLK, POLM, POLN, POLR1B, POLR1C, POLR2B, POLR2C, POLR2D, POLR2H, POLR2I, POLR2J, POLR2J4, POLR2L, POLR3B, POLR3C, POLR3D, POLR3F, POLR3G,
POLR3GL, POLR3K, POLRMT, POMGNT1, POMK, POMT1, PON2, POP4, POP7, POPDC2, POPDC3, POR, PORCN, PORCN-DT, POU2F3, POU5F1P6, POU6F1, PPA1, PPAN, PPAN-P2RY11, PPARA, PPARG, PPCS, PPEF2, PPFIA2,
PPFIA4, PPIA, PPIAP30, PPIC, PPIE, PPIL2, PPIL3, PPIL4, PPIL6, PPIP5K2, PPM1F, PPM1N, PPP1CA, PPP1R11, PPP1R12A, PPP1R12B, PPP1R12C, PPP1R14C, PPP1R15A, PPP1R15B, PPP1R16A, PPP1R18, PPP1R3D, PPP1R3E, PPP1R3F,
PPP1R3G, PPP1R7, PPP1R8, PPP1R9B, PPP2CB, PPP2R1B, PPP2R2B, PPP2R3A, PPP2R3B, PPP2R5A, PPP2R5C, PPP2R5D, PPP3CA, PPP4R1, PPP4R2, PPP4R3A, PPP5C, PPP6C, PPP6R1, PPT1, PRAC1, PRAC2, PRADC1, PRC1, PRCP,
PRDM15, PRDM4, PRDM5, PRDM6-AS1, PRDM8, PRDX4, PRELID1, PRELID2, PRELID3A, PRICKLE3, PRIM1, PRIMPOL, PRKAA1, PRKAA2, PRKAB2, PRKAG2, PRKAR1A, PRKAR2A, PRKAR2B, PRKCA, PRKCB, PRKCD, PRKCE, PRKCH, PRKCH-AS1,
PRKCQ, PRKCQ-AS1, PRKCSH, PRKD2, PRKD3, PRKDC, PRKRA, PRKRIP1, PRM2, PRMT2IP, PRMT3, PRMT5, PRMT7, PRNP, PROCR, PROSER2, PROSER3, PROX1, PROX1-AS1, PRP4K, PRPF31, PRPF39-DT, PRPF40B, PRPF6, PRPF8,
PRPH, PRPSAP1, PRPSAP2, PRR11, PRR13, PRR14L, PRR15, PRR19, PRR25, PRR36, PRR5, PRR5-ARHGAP8, PRR7, PRRC1, PRRT2, PRRT3, PRRT3-AS1, PRSS16, PRSS23, PRSS27, PRSS35, PRSS36, PRSS46P, PRSS51, PRSS53,
PRTG, PRTN3, PRUNE1, PRUNE2, PRX, PRXL2A, PSAP, PSD, PSD3, PSIP1, PSMA1, PSMA4, PSMB2, PSMB4, PSMC2, PSMC3IP, PSMC4, PSMC6, PSMD14, PSMD14-DT, PSMD2, PSMD2P1, PSMD4, PSMD9, PSME1,
PSME2, PSMF1, PSMG1, PSMG2, PSMG3, PSMG3-AS1, PSMG3P2, PSPC1, PSPH, PSRC1, PSTK, PSTPIP1, PTAFR, PTAR1, PTBP1, PTBP2, PTCH1, PTCH2, PTEN, PTENP1, PTENP1-AS, PTER, PTGER4, PTGES2, PTGES2-DT,
PTGES3, PTH1R, PTK2, PTK6, PTK7, PTMS, PTPA, PTPN1, PTPN11, PTPN12, PTPN13, PTPN14, PTPN18, PTPN2, PTPN21, PTPN7, PTPRG, PTPRH, PTPRK, PTPRS, PTPRU, PTRH2, PTTG1IP, PUDP, PUF60,
PUM1, PUM3, PUS1, PUS7L, PVALB, PVR, PXN, PXYLP1, PYCARD, PYCR2, PYCR3, PYDC1, PYGM, PYGO2, PYROXD1, PYURF, QDPR, QPCTL, QPRT, QRFPR, QSER1, QSOX1, QTRT1, RAB10, RAB11A,
RAB11B, RAB11FIP1, RAB11FIP2, RAB11FIP3, RAB11FIP5, RAB13, RAB18, RAB19, RAB20, RAB23, RAB24, RAB26, RAB27A, RAB2A, RAB30, RAB32, RAB34, RAB35, RAB36, RAB3A, RAB3C, RAB3D, RAB3GAP2, RAB3IL1, RAB40C,
RAB42, RAB4A, RAB5B, RAB5C, RAB5IF, RAB7B, RABEP1, RABGAP1, RABGAP1L, RABGAP1L-DT, RABGEF1, RABL2B, RABL6, RAC1, RAC2, RACGAP1, RACK1, RAD1, RAD17, RAD18, RAD51, RAD51-AS1, RAD51B, RAD51D, RAD52,
RAD9A, RAF1, RAG1, RAI14, RALA, RALB, RALBP1, RALGPS1, RALY, RANBP10, RANBP17, RANBP2, RANBP3, RANBP3L, RANBP6, RANGAP1, RANGRF, RAP1GAP2, RAP1GDS1, RAPGEF3, RAPGEF4, RAPH1, RARG, RARS1, RASAL2,
RASAL2-AS1, RASAL3, RASD1, RASGEF1B, RASGRP2, RASGRP4, RASL10A, RASL10B, RASL11A, RASSF4, RASSF6, RAVER2, RBAK, RBAK-RBAKDN, RBBP4, RBBP6, RBBP7, RBCK1, RBFA, RBFOX3, RBIS, RBM10, RBM11, RBM11P1, RBM12,
RBM12B, RBM12B-DT, RBM20, RBM22, RBM25, RBM26-AS1, RBM28, RBM33, RBM33-DT, RBM34, RBM45, RBM47, RBM4B, RBM5, RBM6, RBM8A, RBMS2, RBPJ, RBPMS, RBSN, RC3H1, RC3H1-DT, RC3H2, RCAN2, RCAN2-DT,
RCAN3, RCC1, RCC1L, RCC2, RCCD1, RCN1, RCN2, RCN3, RCOR3, RDH10, RDH10-AS1, RDH13, RDH8, RDM1, RDM1P5, REEP2, REEP5, RELA, RELB, RENBP, REPIN1, REPS1, RERE, REST, RET,
RETSAT, REV1, REV3L, REXO2, REXO4, RFC2, RFC4, RFFL, RFK, RFT1, RFTN1, RGL1, RGL3, RGMB, RGN, RGPD8, RGS16, RGS20, RGS5, RGS7, RGS8, RGS9, RHBDD3, RHBDL3, RHBG,
RHEB, RHEX, RHNO1, RHOBTB1, RHOBTB2-AS1, RHOBTB3, RHOC, RHOF, RHOQ, RHOT1, RHOU, RHOV, RHPN1, RHPN1-AS1, RIBC1, RIC8B, RIDA, RIGI, RIIAD1, RILP, RILPL1, RIMOC1, RIMS2, RINL, RINT1,
RIOK3, RIOX1, RIOX2, RIPK1, RIPK4, RIPOR1, RIT1, RITA1, RLF, RMC1, RMDN1, RMDN3, RMI1, RMI2, RMP24, RMRP, RN7SK, RN7SKP213, RN7SKP22, RN7SKP241, RN7SKP261, RN7SKP265, RN7SKP276, RN7SKP37, RN7SL1,
RN7SL150P, RN7SL16P, RN7SL173P, RN7SL182P, RN7SL2, RN7SL208P, RN7SL20P, RN7SL219P, RN7SL231P, RN7SL236P, RN7SL244P, RN7SL265P, RN7SL26P, RN7SL3, RN7SL303P, RN7SL329P, RN7SL342P, RN7SL344P, RN7SL346P, RN7SL353P, RN7SL371P, RN7SL380P, RN7SL388P, RN7SL441P, RN7SL45P,
RN7SL472P, RN7SL475P, RN7SL492P, RN7SL4P, RN7SL502P, RN7SL505P, RN7SL513P, RN7SL525P, RN7SL535P, RN7SL541P, RN7SL542P, RN7SL556P, RN7SL634P, RN7SL663P, RN7SL693P, RN7SL709P, RN7SL711P, RN7SL735P, RN7SL736P, RN7SL737P, RN7SL740P, RN7SL771P, RN7SL774P, RN7SL788P, RN7SL789P,
RN7SL811P, RN7SL812P, RN7SL81P, RN7SL837P, RN7SL87P, RNA5SP128, RNA5SP18, RNA5SP195, RNA5SP233, RNA5SP248, RNA5SP282, RNA5SP283, RNA5SP297, RNA5SP330, RNA5SP373, RNA5SP395, RNA5SP439, RNA5SP440, RNA5SP452, RNA5SP456, RNA5SP476, RNA5SP78, RNASEH2C, RNASET2, RND1,
RND3, RNF10, RNF111, RNF112, RNF113A, RNF114, RNF122, RNF123, RNF125, RNF135, RNF138, RNF139, RNF139-DT, RNF149, RNF167, RNF187, RNF19A, RNF19B, RNF207, RNF212B, RNF217, RNF220, RNF227, RNF24, RNF26,
RNF31, RNF32, RNF32-DT, RNF34, RNF38, RNF4, RNF40, RNF41, RNF43, RNF5, RNF6, RNFT1-DT, RNH1, RNPEP, RNPS1, RNU1-124P, RNU1-19P, RNU1-44P, RNU1-7P, RNU11-3P, RNU2-2, RNU2-63P, RNU4-67P, RNU4-75P, RNU4ATAC,
RNU4ATAC11P, RNU5A-1, RNU5A-3P, RNU5B-1, RNU5E-1, RNU5F-1, RNU6-1003P, RNU6-1010P, RNU6-1067P, RNU6-1068P, RNU6-1069P, RNU6-107P, RNU6-1154P, RNU6-1176P, RNU6-1196P, RNU6-1213P, RNU6-1305P, RNU6-1327P, RNU6-1337P, RNU6-135P, RNU6-182P, RNU6-195P, RNU6-204P, RNU6-20P, RNU6-213P,
RNU6-244P, RNU6-247P, RNU6-254P, RNU6-285P, RNU6-323P, RNU6-336P, RNU6-346P, RNU6-363P, RNU6-371P, RNU6-384P, RNU6-386P, RNU6-387P, RNU6-430P, RNU6-468P, RNU6-470P, RNU6-519P, RNU6-529P, RNU6-554P, RNU6-557P, RNU6-563P, RNU6-572P, RNU6-606P, RNU6-651P, RNU6-660P, RNU6-66P,
RNU6-760P, RNU6-794P, RNU6-859P, RNU6-895P, RNU6-911P, RNU6-918P, RNU6-949P, RNU6-957P, RNU6-968P, RNU6ATAC23P, RNU6ATAC34P, RNU7-124P, RNU7-128P, RNU7-140P, RNU7-14P, RNU7-170P, RNU7-175P, RNU7-27P, RNU7-74P, RNU7-90P, RNVU1-15, RNY1, RNY1P7, RNY1P9, RNY3P15,
RNY4P13, RNY4P20, RNY4P25, RNY4P3, RNY4P6, RO60, ROBO2, ROBO3, ROGDI, ROPN1, ROPN1L, ROR1, ROR2, ROSSALIND, RP1L1, RPF2, RPGR, RPGRIP1L, RPH3A, RPIA, RPL10, RPL10P12, RPL12, RPL13, RPL13A,
RPL13P5, RPL15, RPL17P30, RPL17P41, RPL18, RPL19P13, RPL21P119, RPL21P12, RPL21P21, RPL21P25, RPL21P29, RPL21P76, RPL22, RPL22L1, RPL23A, RPL23AP15, RPL23AP82, RPL24, RPL26, RPL26L1, RPL26L1-AS1, RPL26P27, RPL27, RPL27A, RPL29P34,
RPL3, RPL30, RPL30P12, RPL31P11, RPL31P50, RPL31P51, RPL32, RPL32P22, RPL32P27, RPL32P37, RPL34P13, RPL34P21, RPL35, RPL36, RPL36A, RPL36A-HNRNPH2, RPL36AP54, RPL36P15, RPL39, RPL39L, RPL4, RPL6, RPL7, RPL7A, RPL7AP26,
RPL7AP44, RPL7L1, RPL7P25, RPL8, RPLP0, RPLP0P10, RPN2, RPP14, RPP21, RPP25L, RPP40, RPRD1B, RPRD2, RPRML, RPS10P6, RPS12, RPS12P17, RPS12P7, RPS14, RPS15, RPS15A, RPS15AP11, RPS15P4, RPS15P9, RPS18,
RPS19, RPS21P1, RPS23, RPS23P1, RPS23P9, RPS25, RPS26, RPS27L, RPS27P30, RPS29, RPS2P1, RPS2P45, RPS2P46, RPS2P49, RPS3, RPS3A, RPS3AP28, RPS4XP11, RPS4XP16, RPS6KA1, RPS6KA3, RPS6KB1, RPS6KB2, RPS6KC1, RPS6KL1,
RPS7, RPS8, RPSA, RPSAP18, RPSAP31, RPTOR, RPUSD1, RRAGB, RRAS2, RRM1, RRM2, RRN3P3, RRN3P4, RRP1, RRP12, RRP36, RRP7A, RRP9, RSBN1, RSBN1L, RSL1D1, RSPH1, RSPH1-DT, RSPH3, RSRC1,
RTEL1, RTF1, RTKN, RTL8A, RTL8C, RTL9, RTN2, RTN4, RTN4R, RUBCN, RUBCNL, RUFY1, RUFY2, RUFY4, RUMY2, RUNDC3A, RUNX1T1, RUNX2, RUNX3, RUSC1, RUSC1-AS1, RUSC2, RUVBL1, RUVBL2, RWDD1,
RWDD2B, RWDD3, RWDD3-DT, RXFP4, RYR1, RYR2, RYR3, RYR3-DT, S100A1, S100A11, S100A13, S100A2, S100A4, S100P, S100PBP, S1PR2, S1PR5, SACK1A, SACK1E, SACK1G, SACK1H, SACM1L, SAE1, SALL1, SAMD10,
SAMD11, SAMD11P1, SAMD4B, SAMD8, SAMTOR, SAP18, SAP30, SAP30BP, SAPCD2, SAR1A, SAR1B, SARM1, SARNP, SARS2, SART1, SASH1, SAT2, SATB1, SATB2, SATB2-AS1, SAXO4, SBDS, SBF1P2, SBNO2, SCAF1,
SCAF11, SCAF8, SCAI, SCAMP1, SCAMP2, SCAMP3, SCAMP4, SCAMP5, SCAP, SCARB1, SCARNA14, SCARNA2, SCD, SCFD1, SCFD2, SCLY, SCMH1, SCML1, SCN3B, SCN4B, SCN8A, SCNN1A, SCNN1B, SCO1, SCOC,
SCP2, SCRN2, SCRN3, SCUBE1, SCYL2, SCYL3, SDC4, SDE2, SDHA, SDHAF4, SDHAP1, SDHAP2, SDHAP3, SDHAP4, SDHB, SDHC, SDS, SDSL, SEBOX, SEC11A, SEC13, SEC14L1, SEC14L2, SEC14L3, SEC16A,
SEC1P, SEC22B, SEC22C, SEC23B, SEC23IP, SEC24D, SEC31A, SEC61A1, SEC61A2, SECISBP2, SECISBP2L, SEH1L, SELENOH, SELENOM, SELENON, SELENOP, SELENOW, SELL, SELPLG, SEMA3B, SEMA3C, SEMA3E, SEMA3G, SEMA4B, SEMA4D,
SEMA4F, SEMA5B, SEMA6A, SEMA6B, SEMA6C, SEMA7A, SENP1, SENP2, SENP5, SENP8, SEPTIN1, SEPTIN10, SEPTIN12, SEPTIN2, SEPTIN4, SEPTIN7, SEPTIN7-DT, SEPTIN7P13, SEPTIN8, SEPTIN9, SERBP1, SERGEF, SERINC4, SERINC5, SERPINB6,
SERPINB8P1, SERPIND1, SERPINH1, SERTAD2, SERTAD3, SERTAD4, SET, SETD1A, SETD1B, SETD2, SETD4, SETD5, SETD9, SETDB1, SETMAR, SETX, SEZ6L2, SF3A2, SF3A3, SF3B3, SF3B4, SF3B6, SFI1, SFR1, SFRP5,
SFT2D2, SFTPB, SFXN2, SFXN5, SGF29, SGK1, SGK3, SGPL1, SGSM1, SGSM2, SGTA, SH2B1, SH2D6, SH3BGR, SH3BP1, SH3BP2, SH3BP5L, SH3D19, SH3GL1, SH3GL3, SH3GLB2, SH3PXD2A, SH3PXD2A-AS1, SH3RF1, SH3RF3,
SHANK1, SHANK2, SHARPIN, SHBG, SHC1, SHC2, SHC4, SHFL, SHISA5, SHISA8, SHKBP1, SHLD2, SHLD3, SHOC2, SHOX2, SHROOM3, SIAE, SIAH1, SIDT1, SIDT2, SIGLEC15, SIGMAR1, SIL1, SIM1, SIM2,
SIPA1L3, SIRAL1, SIRT2, SIRT4, SIRT5, SIVA1, SIX1, SKA2, SKAP1, SKAP2, SKIC8, SKIL, SKOR1, SKP1, SLAIN2, SLC10A3, SLC10A7, SLC11A1, SLC11A2, SLC12A1, SLC12A4, SLC12A5, SLC12A9, SLC14A1, SLC15A4,
SLC16A1, SLC16A10, SLC16A14, SLC16A3, SLC16A4, SLC16A5, SLC16A6, SLC18A1, SLC18B1, SLC1A1, SLC1A5, SLC1A6, SLC20A1, SLC20A2, SLC22A17, SLC22A5, SLC23A2, SLC24A1, SLC24A3, SLC25A1, SLC25A10, SLC25A11, SLC25A14, SLC25A15, SLC25A16,
SLC25A19, SLC25A21, SLC25A23, SLC25A28, SLC25A29, SLC25A3, SLC25A30, SLC25A32, SLC25A33, SLC25A35, SLC25A36, SLC25A37, SLC25A39, SLC25A40, SLC25A44, SLC25A45, SLC26A11, SLC26A2, SLC26A5, SLC26A6, SLC27A1, SLC27A6, SLC29A1, SLC29A4, SLC2A1,
SLC2A1-DT, SLC2A4, SLC2A8, SLC30A10, SLC30A3, SLC30A6, SLC30A6-DT, SLC30A7, SLC33A1, SLC35A3, SLC35A4, SLC35C1, SLC35E2B, SLC35E3, SLC35F2, SLC35F3, SLC35G1, SLC35G6, SLC35H1, SLC37A1, SLC37A3, SLC38A10, SLC38A4, SLC38A6, SLC38A9,
SLC39A11, SLC39A14, SLC39A8, SLC3A2, SLC41A1, SLC41A2, SLC41A3, SLC41A3-AS1, SLC43A1, SLC43A2, SLC44A1, SLC44A2, SLC45A1, SLC46A1, SLC47A1, SLC47A1P1, SLC47A2, SLC49A4, SLC4A2, SLC4A7, SLC4A8, SLC4A8-AS1, SLC4A9, SLC5A10, SLC5A4-AS1,
SLC61A1, SLC68A1, SLC6A12, SLC6A12-AS1, SLC6A4, SLC6A6, SLC75A1, SLC7A1, SLC7A15P, SLC7A2, SLC7A5P1, SLC7A6, SLC7A6OS, SLC7A8, SLC7A9, SLC8A1, SLC8A2, SLC8B1, SLC9A1, SLC9A7P1, SLC9D1, SLCO2A1, SLCO3A1, SLCO4C1, SLCO5A1,
SLF2, SLFN11, SLFN12, SLFN14, SLFNL1, SLK, SLMAP, SLX9, SMAD1, SMAD2, SMAD3, SMAD3-AS1, SMAD4, SMAD7, SMAGP, SMARCA2, SMARCAL1, SMARCB1, SMARCC2, SMARCD1, SMARCD2, SMARCD3, SMARCE1, SMASR, SMC5,
SMCHD1, SMCR2, SMCR5, SMG1, SMG1P1, SMG6, SMG7, SMG8, SMG9, SMIM10L1, SMIM10L2A, SMIM14, SMIM15, SMIM18, SMIM2-AS1, SMIM29, SMIM33, SMIM5, SMKR1, SMN2, SMPD2, SMPDL3B, SMTN, SMTNL2, SMUG1,
SMYD3, SMYD4, SMYD5, SNAI3-AS1, SNAP29, SNAP47, SNAPC4, SNAPC5, SNAPIN, SNCA, SNCG, SNF8, SNHG1, SNHG10, SNHG11, SNHG12, SNHG16, SNHG3, SNHG33, SNHG5, SNHG7, SNIP1, SNORA14B, SNORA16A, SNORA18,
SNORA24B, SNORA44, SNORA47, SNORA48, SNORA69, SNORA70G, SNORA74, SNORA74C-1, SNORA74D, SNORA80D, SNORD111, SNORD17, SNORD1A, SNORD1B, SNORD25, SNORD26, SNORD38A, SNORD43, SNORD5, SNORD59A, SNORD65B, SNORD65C, SNORD84, SNORD88C, SNRNP25,
SNRNP27, SNRNP35, SNRNP48, SNRNP70, SNRPB, SNRPC, SNRPD1, SNRPD3, SNRPE, SNRPF, SNRPF-DT, SNTA1, SNTB1, SNU13, SNUPN, SNX10, SNX10-AS1, SNX11, SNX15, SNX17, SNX19, SNX21, SNX24, SNX25, SNX3,
SNX30, SNX30-DT, SNX5, SNX9, SOAT1, SOCS2, SOCS3, SOCS3-DT, SOCS5, SOCS7, SOD1, SOD2, SORBS1, SORBS3, SORCS3, SORT1, SOWAHC, SOX13, SOX2-OT, SOX6, SOX9-AS1, SP1, SP110, SP2, SP4,
SPA17, SPACA6, SPACDR, SPAG1, SPAG17, SPAG4, SPAG5, SPAG7, SPAG8, SPARC, SPAST, SPATA1, SPATA13, SPATA17, SPATA2, SPATA20, SPATA2L, SPATA31G1, SPATA42, SPATS2, SPC24, SPCS1, SPECC1, SPECC1L, SPECC1L-ADORA2A,
SPEF2, SPEG, SPEN, SPG11, SPG21, SPHK1, SPHK2, SPIDR, SPINK2, SPINT1, SPINT2, SPIRE1, SPMIP2, SPMIP8, SPNS2, SPNS3, SPO11, SPOCD1, SPOCK2, SPOP, SPOPL, SPOUT1, SPPL2A, SPPL3, SPRED1,
SPRED3, SPRY1, SPRY2, SPRY3, SPRY4, SPRYD3, SPRYD4, SPRYD7, SPTAN1, SPTB, SPTBN1, SPTBN4, SPTSSB, SQOR, SQSTM1, SRCAP-AS1, SRCIN1, SRD5A3-AS1, SREBF1, SREBF2, SREK1, SREK1IP1, SRF, SRGAP1, SRGAP2C,
SRL, SRM, SRP19, SRP68, SRP72, SRPK1, SRPK2, SRPK3, SRPRA, SRPX2, SRR, SRRM1, SRRM3, SRRM5, SRRT, SRSF10, SRSF11, SRSF3, SRSF4, SRSF5, SRSF6, SSB, SSBP1, SSBP2, SSBP4,
SSC4D, SSH2, SSH3, SSR4P1, SSTR5-AS1, SSU72, SSU72-AS1, SSX2IP, ST13, ST13P19, ST3GAL1, ST6GAL1, ST6GALNAC2, ST6GALNAC4P1, ST6GALNAC6, ST6GALNAC6-1, ST7-AS2, ST7-OT4, ST7L, STAB2, STAC, STAC2, STAG2, STAG3L4, STAG3L5P,
STAMBPL1, STAP2, STAR, STARD10, STARD3, STARD3NL, STARD7, STARD8, STARD9, STAT2, STAT5A, STAT6, STAU1, STC2, STEAP1, STEAP2, STEAP2-AS1, STEAP3, STEEP1, STIL, STIM1, STIP1, STK11IP, STK25, STK26,
STK32C, STK33, STK35, STK38L, STKLD1, STMN1, STMN3, STN1, STOML1, STOML3, STON1, STON1-GTF2A1L, STON2, STOX1, STPG1, STRA6, STRADA, STRAP, STRBP, STRC, STRN, STRN3, STT3A, STX11, STX17,
STX18, STX18-AS1, STX1A, STX1B, STX6, STX8, STXBP2, STXBP4, SUCO, SUGT1, SUGT1-DT, SUGT1P1, SULF1, SULF2, SULT1A1, SULT1A2, SULT2B1, SULT6B1, SUMO2, SUN1, SUN2, SUOX, SUPT20H, SUPT4H1, SUPT5H,
SUPT7L, SURF4, SURF6, SUSD1, SUSD2, SUSD5, SUV39H1, SUZ12, SV2B, SVIL, SVOP, SWT1, SYBU, SYCE1L, SYCE2, SYCN, SYCP2L, SYDE1, SYDE2, SYMPK, SYN2, SYNC, SYNGAP1, SYNGR1, SYNJ1,
SYNM, SYNPO, SYNPO2, SYNRG, SYP, SYPL2, SYS1, SYS1-DBNDD2, SYT11, SYT12, SYT14, SYT17, SYT2, SYT3, SYT4, SYT6, SYTL1, SZRD1, TAAR2, TAB1, TAC1, TAC3, TACC1, TACC2, TACC3,
TACO1, TACR1, TADA2A, TADA2B, TADA3, TAF1, TAF11, TAF13, TAF15, TAF1B, TAF1C, TAF1D, TAF2, TAF4, TAF4B, TAF5L, TAF6L, TAF8, TAF9, TAFA2, TAFA4, TAFAZZIN, TAGAP-AS1, TAGLN2, TALDO1,
TAMALIN, TAMM41, TANC1, TANGO2, TANGO6, TAOK1, TAOK2, TAPBP, TARDBP, TARS2, TARS3, TAS1R1, TAS2R18P, TASOR, TAT-AS1, TATDN2, TATDN3, TAX1BP3, TBC1D1, TBC1D10A, TBC1D10B, TBC1D13, TBC1D14, TBC1D15, TBC1D16,
TBC1D17, TBC1D19, TBC1D2, TBC1D20, TBC1D25, TBC1D30, TBC1D4, TBC1D5, TBC1D8, TBC1D8-AS1, TBC1D9B, TBCA, TBCB, TBCD, TBK1, TBL3, TBPL1, TBX1, TBX19, TBX6, TBXA2R, TCAM1P, TCAP, TCEA2, TCEA3,
TCERG1, TCF25, TCF3, TCF4, TCF7, TCF7L1, TCHP, TCN2, TCP11L1, TCP11L2, TCTN1, TCTN3, TDH, TDP1, TDP2, TDRD9, TEAD2, TEDC1, TEDC2, TEDC2-AS1, TEF, TEFM, TEKT2, TEKT4, TEKT5,
TELO2, TEN1, TENT4B, TENT5A, TES, TESK1, TESK2, TET3, TEX14BP, TEX261, TEX264, TEX38, TEX54, TFAP4, TFB2M, TFDP2, TFEB, TFF1, TFF3, TFG, TFPI2, TFPT, TFR2, TFRC, TGFA,
TGFB1I1, TGFB2, TGFB3, TGFBR2, TGFBR3, TGFBR3L, TGIF1, TGILR, TGM2, TGS1, THAP1, THAP10, THAP2, THAP5, THAP7, THAP7-AS1, THAP9, THAP9-AS1, THBS3, THBS3-AS1, THBS4, THEMIS2, THG1L, THNSL1, THOC3,
THOC5, THOC7, THOC7-AS1, THRA, THRAP3, THRSP, THSD4, THUMPD1, THUMPD3, THUMPD3-AS1, TIAL1, TIAM1, TIAM2, TICAM1, TICRR, TIGD4, TIMM22, TIMM44, TIMM50, TIMMDC1, TIMP1, TINCR, TINF2, TIPARP, TIPE1,
TIPIN, TJP3, TK1, TK2, TKFC, TKT, TLCD1, TLCD3A, TLCD3B, TLCD4, TLCD5, TLE2, TLE3, TLE5, TLK1, TLK2, TLN1, TLR5, TLX1, TLX2, TLX3, TM2D1, TM2D2, TM2D3, TM6SF2,
TM7SF3, TM9SF3, TM9SF4, TMA16, TMBIM1, TMBIM4, TMC4, TMC5, TMC7, TMCC2, TMCO2, TMCO4, TMED2, TMED5, TMEM100, TMEM101, TMEM102, TMEM105, TMEM106B, TMEM108, TMEM11, TMEM116, TMEM117, TMEM120A, TMEM126A,
TMEM126B, TMEM127, TMEM129, TMEM130, TMEM132B, TMEM134, TMEM135, TMEM141, TMEM145, TMEM14A, TMEM14B, TMEM14B-DT, TMEM14C, TMEM150A, TMEM151A, TMEM154, TMEM156, TMEM161A, TMEM163, TMEM167B, TMEM170A, TMEM179, TMEM179B, TMEM184A, TMEM184B,
TMEM187, TMEM190, TMEM192, TMEM198, TMEM200A, TMEM200B, TMEM200C, TMEM204, TMEM208, TMEM209, TMEM210, TMEM214, TMEM217, TMEM221, TMEM223, TMEM230, TMEM231, TMEM232, TMEM233, TMEM234, TMEM240, TMEM242, TMEM243, TMEM248, TMEM253,
TMEM254, TMEM256P2, TMEM267, TMEM268, TMEM37, TMEM39B, TMEM41A, TMEM41B, TMEM42, TMEM45A, TMEM50A, TMEM50B, TMEM52, TMEM59L, TMEM62, TMEM63A, TMEM67, TMEM68, TMEM69, TMEM70, TMEM74B, TMEM82, TMEM86A, TMEM89, TMEM8B,
TMEM9, TMEM91, TMEM92-AS1, TMEM94, TMF1, TMPO-AS1, TMPPE, TMPRSS9, TMSB15B, TMSB4X, TMT1A, TMTC2, TMUB2, TNFAIP1, TNFAIP8, TNFRSF10C, TNFRSF12A, TNFRSF13C, TNFRSF14, TNFRSF18, TNFRSF19, TNFRSF1A, TNFRSF1B, TNFRSF21, TNFRSF9,
TNFSF12, TNFSF12-TNFSF13, TNFSF13, TNKS, TNNC2, TNNT1, TNNT3, TNPO2, TNPO3, TNR, TNRC18, TNRC6A, TNRC6B, TNS1, TNS2, TNS2-AS1, TNXB, TOE1, TOGARAM1, TOM1L2, TOMM20, TOMM20L, TOMM34, TOMM40, TOMM6,
TONSL, TOP1, TOP2A, TOP2B, TOP6BL, TOR1A, TOR1AIP1, TOX2, TP53, TP53BP1, TP53BP2, TP53I13, TP53I3, TP73, TPBG, TPBGL, TPCN1, TPD52L1, TPD52L2, TPGS1, TPI1, TPI1P2, TPM1, TPM2, TPM3,
TPM4, TPP2, TPR, TPRG1L, TPRG1LP1, TPRN, TPSG1, TPST2, TPT1, TRA2A, TRAF3, TRAF3IP2, TRAF3IP2-AS1, TRAF4, TRAF6, TRAFD1, TRAPPC10, TRAPPC13, TRAPPC14, TRAPPC2, TRAPPC2B, TRAPPC4, TRAPPC5, TRAPPC6A, TRAPPC6B,
TRAPPC8, TRARG1, TRAV8-2, TRGV1, TRGV5P, TRGV7, TRIB2, TRIB3, TRIM11, TRIM13, TRIM15, TRIM2, TRIM21, TRIM23, TRIM24, TRIM25, TRIM26, TRIM27, TRIM28, TRIM3, TRIM33, TRIM36, TRIM39, TRIM4, TRIM40,
TRIM41, TRIM45, TRIM47, TRIM52, TRIM56, TRIM62, TRIM63, TRIM69, TRIM9, TRIO, TRIOBP, TRIP12, TRIP4, TRIP6, TRIR, TRMT1, TRMT10B, TRMT112, TRMT5, TRMT61A, TRMT9B, TRNAU1AP, TROAP, TRPM2, TRPM7,
TRPV2, TRPV3, TRPV4, TSACC, TSC1, TSC2, TSC22D1-AS1, TSEN2, TSEN54, TSHZ2, TSHZ3, TSLIG1, TSLIG3B, TSLIG3C, TSLP, TSNARE1, TSNAXIP1, TSPAN1, TSPAN10, TSPAN12, TSPAN16, TSPAN18, TSPAN4, TSPAN6, TSPAN7,
TSPAN9, TSPOAP1, TSSK1B, TSSK3, TST, TSTD3, TTBK1, TTC1, TTC13, TTC16, TTC21B, TTC23L-AS1, TTC24, TTC28, TTC32, TTC33, TTC38, TTC39A, TTC4, TTC8, TTLL12, TTLL13, TTLL3, TTLL7, TTLL9,
TTPA, TTYH1, TUB, TUBA1C, TUBA3FP, TUBA3GP, TUBA4A, TUBB3, TUBB4B, TUBB6, TUBB8P1, TUBG2, TUBGCP3, TUFM, TULP1, TULP4, TUNAR, TUSC1, TUSC2, TUSC3, TUT1, TUT4, TUT7, TVP23B, TVP23C,
TVP23C-CDRT4, TWF2, TWF2-DT, TWSG1, TXLNB, TXLNG, TXN2, TXNDC11, TXNDC15, TXNDC5, TXNDC9, TXNL1, TXNL4A, TYK2, TYMS, TYW1, U2AF2, U3, UACA, UBA1, UBA2, UBA5, UBAC2, UBAC2-AS1, UBALD1,
UBALD2, UBAP1, UBAP2L, UBE2A, UBE2C, UBE2D2, UBE2D3, UBE2E1, UBE2E2-DT, UBE2G1, UBE2G2, UBE2H, UBE2J1, UBE2J2, UBE2L5, UBE2L6, UBE2N, UBE2Q2P9, UBE2V1, UBE3B, UBE3C, UBE3D, UBFD1, UBIAD1, UBL5,
UBL7, UBN1, UBN2, UBOX5, UBQLN1, UBQLN1-AS1, UBQLN2, UBR1, UBR3, UBR5, UBR7, UBTF, UBXN2B, UBXN6, UBXN7, UBXN8, UCHL3, UCHL5, UFC1, UFM1, UFSP2, UGGT1, UIMC1, ULK3, ULK4,
UNC119, UNC13A, UNC13D, UNC45A, UNC5A, UNG, UNKL, UNKL-AS1, UQCC4, UQCC6, UQCRC2, UQCRQ, URB2, URGCP, USB1, USE1, USH1C, USHBP1, USP11, USP14, USP15, USP2, USP2-AS1, USP20, USP21,
USP22, USP27X, USP27X-DT, USP28, USP3, USP30, USP33, USP34, USP36, USP39, USP4, USP45, USP46, USP46-DT, USP54, USP7, USPL1, UST, UTP11, UTP14A, UTP15, UTP6, UTRN, UTS2B, UVRAG,
UVSSA, UXT-AS1, VAMP2, VAMP8, VAPB, VARS1, VARS2, VASH1, VAT1L, Vault, VAV2, VCF1, VCF2, VDAC1, VDAC2, VDAC3, VEGFA, VEZF1, VEZT, VGLL2, VGLL4, VHL, VIL1, VIPAS39, VIPR1,
VKORC1, VLDLR, VLDLR-AS1, VMP1, VOPP1, VPS13A, VPS13C, VPS13D, VPS25, VPS26A, VPS26BP1, VPS26C, VPS33A, VPS33B, VPS33B-DT, VPS36, VPS37A, VPS37B, VPS37D, VPS45, VPS4A, VPS4B, VPS51, VPS72, VPS9D1,
VRK1, VRK3, VSIG1, VSIG10, VSIG10L, VTI1B, VTRNA1-1, VTRNA1-2, VTRNA1-3, VWA1, VWA3A, VWA5B1, VWA7, VWA8, VWDE, VXN, WAC, WAPL, WAPL-DT, WARS1, WARS2, WASF1, WASF3, WBP2, WBP4,
WDCP, WDFY3-AS2, WDFY4, WDPCP, WDR1, WDR11, WDR11-DT, WDR12, WDR20, WDR24, WDR25, WDR26, WDR27, WDR3, WDR31, WDR33, WDR35-DT, WDR36, WDR37, WDR41, WDR45B, WDR5, WDR59, WDR6, WDR7,
WDR70, WDR74, WDR77, WDR81, WDR82, WDR83, WDR88, WDR89, WDR90, WDR97, WDSUB1, WEE1, WEE2-AS1, WFDC21P, WFDC3, WHR1, WHSC1L2P, WIPF1, WIPI1, WIPI2, WNK1, WNT11, WNT3, WNT5B, WSCD1,
WT1, WT1-AS, WTAP, WTIP, WWC2-AS2, WWOX, WWP2, WWTR1, XBP1, XIST, XKR4-AS1, XKR8, XPNPEP1, XPO1, XPO6, XPO7, XRCC1, XRN1, XXYLT1, YAE1, YAE1-DT, YAP1, YAP1-DT, YARS1, YES1,
YIF1B, YIPF1, YIPF3, YJEFN3, YJU2, YME1L1, YRDC, YTHDC2, YTHDF2, YTHDF3, YWHAE, YWHAQ, YY1AP1, Y_RNA, Z82185.1, Z82214.1, Z82243.1, Z83851.1, Z93930.2, Z94721.1, Z97653.1, Z98752.1, Z99774.1, ZAN, ZAR1L,
ZBED11, ZBED8L, ZBP1, ZBTB11, ZBTB11-AS1, ZBTB14, ZBTB20, ZBTB21, ZBTB22, ZBTB3, ZBTB34, ZBTB35, ZBTB38, ZBTB4, ZBTB40, ZBTB41, ZBTB45, ZBTB48, ZBTB7C, ZC3H10, ZC3H14, ZC3H18, ZC3H4, ZC3H7A, ZC3H8,
ZC3HC1, ZCCHC18, ZCCHC2, ZCCHC7, ZCCHC8, ZCCHC9, ZCRB1, ZCWPW1, ZDHHC12, ZDHHC14, ZDHHC18, ZDHHC2, ZDHHC22, ZDHHC4, ZDHHC7, ZDHHC8BP, ZDHHC9, ZEB1, ZEB2, ZEB2-AS1, ZFAND4, ZFAND5, ZFAND6, ZFAS1, ZFC3H1,
ZFP14, ZFP28, ZFP28-DT, ZFP30, ZFP69B, ZFR, ZFTRAF1, ZFYVE1, ZFYVE16, ZFYVE19, ZGPAT, ZHX3, ZKSCAN1, ZKSCAN2, ZKSCAN4, ZKSCAN5, ZKSCAN8, ZMIZ1, ZMPSTE24, ZMYM2, ZMYM4, ZMYM5, ZMYM6, ZMYND10, ZMYND12,
ZMYND15, ZMYND19, ZMYND8, ZNF10, ZNF107, ZNF112, ZNF114, ZNF133, ZNF138, ZNF143, ZNF143-AS1, ZNF146, ZNF174, ZNF18, ZNF180, ZNF181, ZNF189, ZNF19, ZNF200, ZNF207, ZNF212, ZNF213-AS1, ZNF217, ZNF219, ZNF222,
ZNF224, ZNF225, ZNF225-AS1, ZNF226, ZNF227, ZNF230, ZNF230-DT, ZNF232, ZNF232-AS1, ZNF235, ZNF236, ZNF24, ZNF25-DT, ZNF250, ZNF252P, ZNF253, ZNF254, ZNF256, ZNF26, ZNF260, ZNF263, ZNF264, ZNF267, ZNF274, ZNF276,
ZNF28, ZNF282, ZNF283, ZNF286B, ZNF292, ZNF295-AS1, ZNF3, ZNF30, ZNF304, ZNF318, ZNF319, ZNF321P, ZNF329, ZNF331, ZNF335, ZNF343, ZNF354B, ZNF362, ZNF367, ZNF382, ZNF383, ZNF395, ZNF41, ZNF414, ZNF420,
ZNF431, ZNF436, ZNF436-AS1, ZNF44, ZNF440, ZNF442, ZNF443, ZNF444, ZNF446, ZNF45, ZNF451, ZNF460, ZNF461, ZNF462, ZNF473, ZNF473-AS1, ZNF473CR, ZNF48, ZNF483, ZNF484, ZNF487, ZNF500, ZNF501, ZNF503, ZNF503-AS1,
ZNF503-AS2, ZNF506, ZNF507, ZNF512, ZNF513, ZNF514, ZNF518A, ZNF525, ZNF527, ZNF529, ZNF532, ZNF540, ZNF541, ZNF543, ZNF547, ZNF551, ZNF555, ZNF557, ZNF561-AS1, ZNF564, ZNF565, ZNF566, ZNF566-AS1, ZNF567, ZNF568,
ZNF569, ZNF56P, ZNF57, ZNF570, ZNF571, ZNF573, ZNF574, ZNF575, ZNF576, ZNF579, ZNF580, ZNF581, ZNF584, ZNF585A, ZNF587B, ZNF594, ZNF596, ZNF605, ZNF606, ZNF606-AS1, ZNF608, ZNF609, ZNF615, ZNF618, ZNF619,
ZNF621, ZNF623, ZNF625, ZNF627, ZNF628, ZNF638, ZNF639, ZNF641, ZNF652-AS1, ZNF653, ZNF66, ZNF668, ZNF669, ZNF672, ZNF675, ZNF680, ZNF681, ZNF682, ZNF687, ZNF688, ZNF689, ZNF696, ZNF7, ZNF703, ZNF706,
ZNF708, ZNF71, ZNF710, ZNF710-AS1, ZNF713, ZNF714, ZNF721, ZNF724, ZNF738, ZNF74, ZNF747-DT, ZNF76, ZNF765, ZNF767P, ZNF768, ZNF771, ZNF774, ZNF775, ZNF784, ZNF785, ZNF789, ZNF790-AS1, ZNF792, ZNF793, ZNF793-AS1,
ZNF805, ZNF816, ZNF816-ZNF321P, ZNF833P, ZNF836, ZNF837, ZNF839, ZNF84-DT, ZNF843, ZNF879, ZNF880, ZNFX1, ZNHIT3, ZNRD2, ZP3, ZPLD2P, ZSCAN16-AS1, ZSCAN22, ZSCAN23, ZSCAN29, ZSCAN32, ZSCAN9, ZSWIM2, ZSWIM4, ZUP1,
ZW10, ZWILCH, ZYG11A, ZYX, ZZEF1
